Set: Human Exc L5-6 THEMIS SMYD1
Species: Homo sapiens
Database: Enrichr library Allen Brain Atlas 10x scRNA 2021
Set type: marker genes of a cell type
Resource: https://portal.brain-map.org/

Up-regulated or higher (428):
FBXW8, SLC9D1, ZNF790-AS1, SNX32, CDK10, LOC105370286, C12orf76, CPNE5, GSG1L, AMZ2, LINC01551, FOXK2, LOC101926953, MAU2, ZBTB10, TRMT44, RPS6KA5, BIN1, C1GALT1, LOC105378672, AXIN1, CACNA1B, TATDN1, USP37, KDM1B,
RPL23AP53, PSD, SRP54-AS1, STK38L, RBM15, NFRKB, TSTD3P, NPY1R, LOC102724676, SNAP29, LOC102724392, ZNF697, CYTH1, LOC283856, ATAD5, SLC25A24, SHOC1, DLGAP3, OGG1, PPIL4, STK32C, LOC101928522, PELI1, SDCBP2-AS1, LOC105370247,
FBXO3, CEP162, GBE1, ARHGAP39, DNM2, ZNF302, CEPT1, CAMSAP1, FBXL16, LOC105369388, PRKCZ, MED15, DNMT3A, THBS3, DENND11, MAMDC2, MYO9B, R3HCC1L, ZNF441, AMZ1, SGSM2, TENT4B, BBLN, LOC105371068, PALM,
TRAPPC10, LIMS1, LOC105377132, INTS4, CPB2-AS1, CLDN12, TPMT, COMMD7, RAB40B, MFSD1, ARK2C, LOC100630923, ATP7B, CRYZL1, ZBTB46, SRSF9, TUBGCP3, PTPRU, SLC20A1, RC3H2, LOC105375630, AP2A1, DNAI4, CSNK1D, CWF19L2,
LOC284395, TAF1B, CPO, ITGB8, ZFP30, NUP85, GNA13, PRSS3, CCDC125, MSMO1, JPH4, RNF139-DT, JAKMIP2-AS1, CSGALNACT2, B9D1, CIAO1, RNF10, NIM1K, DPF1, VPS35, SGPL1, LMF2, LOC105373738, NSUN2, SLC30A4,
CDKL2, STT3B, NUP214, CABLES1, WDFY2, MAP2K1, KHDRBS1, DOC2A, TSPOAP1, SORBS2, BRD4, KLF8, ZRSR2, BRWD3, STAG3L5P-PVRIG2P-PILRB, SUPT20H, ARNT, TBCD, LOC105369477, SAMD8, CNN3, CNNM4, STAU1, DSE, MREG,
CERS4, LOC727925, STUM, GPD2, LOC645544, NAF1, PIGN, ZNF280C, PDPK1, CHD8, LOC105376968, LOC105376710, ATXN3, MTOR, ABHD6, SENP2, ENDOV, TESC, RILPL1, LOC105378486, LOC105375387, ACAP3, BCO1, PPP2R2D, SMARCA1,
STK32B, COG3, PPP1R14C, GPR135, CNOT6, HIPK3, LOC101929285, ZNF876P, LOC102723381, PTOV1, B3GAT2, HYCC1, LOC105373606, USP43, ZC4H2, RAPGEFL1, CAB39L, ARMH4, IL34, BCL2L13, TRAM2, ZNF793, COG1, GRHL1, NTNG2,
SEMA4D, PDE6B, ARFIP1, ARL10, NPRL3, PPP4R2, MSL1, CHST12, RBM10, TUB, INPP5A, TMEM150C, CCDC62, LOC101927296, CARM1, SLC9A6, CSRNP2, MAP2K6, POLH, HOMER2, LOC105372778, PXYLP1, SSBP4, SYNPO, SWAP70,
SLC25A43, ITGA9-AS1, MMP17, ZNF528, KCTD7, MBD2, MIPEP, MGC72080, ELAPOR1, ERC2, RAC1, MLLT6, USP49, LOC105374516, TTC8, PPFIA3, ALOX12-AS1, SLC68A1, LOC105374518, LOC100996251, FIG4, BZW1, FLCN, KDM4B, COMMD2,
AP1S3, LINC01004, LOC105377294, THUMPD3-AS1, TENT4A, VKORC1L1, SBK1, NUCB2, CHST1, LOC101928451, LRRC57, DMTN, LZTR1, LOC101926980, GAS2L3, CRYL1, NMT2, DNAJC13, FARP2, ST7-AS2, CUL4A, CDC25B, PRR14L, NSUN6, NOL4L,
UBAP2, IPO8, LOC105374057, RAB12, DCAF17, PPIP5K1, EHD3, MAP3K14, RBFA, RAB10, SHISA7, ABCC8, LOC100130691, DARS1, LOC105369862, LOC105374684, SERAC1, THRA, ZNF449, ARFGAP3, CRTC1, STPG2, PGBD1, UBA5, SLC25A14,
ZNF790, SPICE1, ZMIZ2, LOC105373835, TTYH3, C1orf52, CACHD1, LOC101928462, RC3H1, NPHP4, STX16-NPEPL1, SLAIN2, OPTN, GOLM1, ZFR2, CADM3, ANXA1, CA11, TNPO3, LNPEP, ZCCHC14, RARRES1, KLF7, OFD1, KLHL22,
PITPNM2, AP1G2, PDE12, ANKRD27, GPR173, FAM117B, STAM2, LOC646214, TTC27, FERRY3, DENR, MAN1B1, OTUD4, EEIG2, PLA2G4A, RABL6, TMEM87A, TMEM175, CRIP2, GNB4, ALDH3A2, ICMT, RSU1, DNAJB4, PTPDC1,
EDA, PCDH1, LOC105378358, TNRC18, SYDE2, ZMIZ1-AS1, FDFT1, ABCC3, MAK, VRK1, LRRIQ1, AZIN1, RTN4R, ZFP90, FEZ2, SCP2, ANKRD13A, NUP98, NRBP2, WTAP, STARD3, SETD3, UPP2, GABRA5, DDI2,
CCDC112, RTN4RL2, CIBAR1, IMMP1L, LOC100996732, THTPA, SMURF2, LOC105373714, TTL, NPIPA1, ZFTRAF1, ANKRD13B, STX2, C8orf44-SGK3, ZNF781, LYPD8, MARK2, NDUFA6-DT, BCL2L2-PABPN1, PEA15, BCLAF3, AHDC1, DENND6B, PLXNB2, MTHFR,
ZNF251, CEP89, HERC2P2, SARNP, PTGES3, RAI2, KNDC1, SMAD1, P4HA1, SIRAL1, CTNNA3, PPP2R3A, C19orf12, CGRRF1, LNX1-AS1, SPEF2, ANTKMT, AXIN2, SNX1, RASGEF1C, ATG10, CYB5B, TPT1-AS1, SLF2, ARL17A,
ZFAND5, LRP11, GUSB

Down-regulated or lower (31):
- ZEB1 (zinc finger E-box binding homeobox 1)
- PKD1L1 (polycystin 1 like 1, transient receptor potential channel interacting)
- KCNB2 (potassium voltage-gated channel subfamily B member 2)
- FSTL5 (follistatin like 5)
- NEBL (nebulette)
- SCN2B (sodium voltage-gated channel beta subunit 2)
- FAM135B (family with sequence similarity 135 member B)
- KLHL32 (kelch like family member 32)
- PDE10A (phosphodiesterase 10A)
- CNTN3 (contactin 3)
- DAB1 (DAB adaptor protein 1)
- GALNT13 (polypeptide N-acetylgalactosaminyltransferase 13)
- ELAPOR2 (endosome-lysosome associated apoptosis and autophagy regulator family member 2)
- TESPA1 (thymocyte expressed, positive selection associated 1)
- GRIK3 (glutamate ionotropic receptor kainate type subunit 3)
- ENAH (ENAH actin regulator)
- TMEM108 (transmembrane protein 108)
- PITPNC1 (phosphatidylinositol transfer protein cytoplasmic 1)
- NRN1 (neuritin 1)
- ZBTB16 (zinc finger and BTB domain containing 16)
- MAPK4 (mitogen-activated protein kinase 4)
- VOPP1 (VOPP1 WW domain binding protein)
- PAM (peptidylglycine alpha-amidating monooxygenase)
- CALY (calcyon neuron specific vesicular protein)
- CACNA1A (calcium voltage-gated channel subunit alpha1 A)
- GPR158 (G protein-coupled receptor 158)
- PCGF5 (polycomb group ring finger 5)
- MYRIP (myosin VIIA and Rab interacting protein)
- ARNT2 (aryl hydrocarbon receptor nuclear translocator 2)
- FARP1 (FERM, ARH/RhoGEF and pleckstrin domain protein 1)
- NCALD (neurocalcin delta)
